Transcription factor: Lhx2 (LIM homeobox protein 2)
Organism: Mus musculus
Source: TFLink, small- and large-scale evidence (part 2 of 3)

Targets, continued:
Gna12, Gna13, Gnai2, Gnal, Gnaq, Gnas, Gnat2, Gnb1, Gnb1l, Gnb2, Gnb3, Gne, Gng11, Gng12, Gng2, Gng4, Gng5, Gngt2, Gnl3l, Gnpat, Gnpda2, Gnptg, Golga1, Golga2, Golga3,
Golga5, Golga7, Golga7b, Golgb1, Golim4, Golph3, Golph3l, Golt1b, Gon7, Gorab, Gorasp2, Gosr1, Gosr2, Got1, Got2, Gp1bb, Gpalpp1, Gpam, Gpank1, Gpatch2, Gpatch3, Gpatch8, Gpbp1, Gpbp1l1, Gpc5,
Gpc6, Gphn, Gphr, Gpm6a, Gpm6b, Gpn2, Gpn3, Gpr108, Gpr137, Gpr141, Gpr146, Gpr151, Gpr152, Gpr155, Gpr157, Gpr180, Gpr19, Gpr20, Gpr3, Gpr61, Gpr63, Gpr85, Gprasp1, Gprasp3, Gprc5c,
Gprin3, Gps2, Gpsm1, Gpsm2, Gpx1, Gramd1a, Gramd1b, Gramd1c, Gramd2b, Grb10, Grb2, Grb7, Grcc10, Greb1l, Grep1, Gria2, Gria3, Grid2, Grik4, Grip1, Gripap1, Grk2, Grk4, Grk5, Grk6,
Grm8, Grn, Grpel1, Grpel2, Grsf1, Grwd1, Gsap, Gsc, Gscdt, Gsdmd, Gse1, Gsk3a, Gsk3b, Gskip, Gsn, Gspt1, Gss, Gstm1, Gstm4, Gstm7, Gsto1, Gsto2, Gstp1, Gstz1, Gsx1,
Gtf2a1, Gtf2a2, Gtf2b, Gtf2e1, Gtf2e2, Gtf2f1, Gtf2f2, Gtf2h1, Gtf2h3, Gtf2h4, Gtf2i, Gtf2ird1, Gtf3c2, Gtf3c4, Gtf3c5, Gtf3c6, Gtpbp1, Gtpbp10, Gtpbp2, Gtpbp3, Gtpbp4, Gtpbp6, Gtpbp8, Guca2b, Gucd1,
Gucy1b2, Gypc, Gys1, Gzf1, Gzmk, H1f1, H1f10, H1f2, H2-DMb1, H2-Ob, H2-Q10, H2-T10, H2-T22, H2-T3, H2ac11, H2ac13, H2ac15, H2ac18, H2ac20, H2ac22, H2ac23, H2ac25, H2ac4, H2ac6, H2ac7,
H2ac8, H2al1n, H2ax, H2az1, H2az2, H2bc18, H2bc21, H2bc22, H2bc27, H2bc3, H2bc4, H2bc7, H3-3a, H3c1, H3c2, H4c1, H60b, H6pd, Hacd1, Hacd2, Hace1, Hacl1, Hacl2, Hadha, Hadhb,
Hagh, Hao1, Harbi1, Hars1, Hars2, Haspin, Haus2, Haus3, Haus4, Haus6, Haus8, Hax1, Hbp1, Hbq1b, Hbs1l, Hcfc1, Hcfc1r1, Hcfc2, Hcn3, Hcrtr1, Hdac1, Hdac11, Hdac4, Hdac5, Hdac8,
Hdac9, Hddc3, Hdgf, Hdgfl2, Hdgfl3, Hdhd2, Heatr1, Heatr5a, Heatr5b, Heatr6, Hectd1, Hectd2, Hecw2, Hells, Helq, Helz, Hemk1, Hepacam2, Herc2, Herc3, Herc4, Herpud1, Herpud2, Hes1, Hes5,
Hes6, Hexim1, Hexim2, Hfe, Hfm1, Hgh1, Hibadh, Hibch, Hic2, Hif1a, Hif1an, Higd1a, Higd2a, Hikeshi, Hinfp, Hint1, Hint2, Hint3, Hip1, Hipk2, Hipk3, Hipk4, Hira, Hirip3, Hist1h2ap,
Hivep1, Hivep2, Hivep3, Hjurp, Hk1, Hlcs, Hmbox1, Hmg20a, Hmg20b, Hmga1, Hmgb1, Hmgb2, Hmgb3, Hmgcr, Hmgcs1, Hmgn1, Hmgn2, Hmgn3, Hmgxb3, Hmgxb4, Hmmr, Hmox1, Hmox2, Hmx3, Hnf1b,
Hnf4a, Hnrnpa0, Hnrnpa1, Hnrnpa2b1, Hnrnpa3, Hnrnpab, Hnrnpc, Hnrnpd, Hnrnpdl, Hnrnpf, Hnrnph1, Hnrnph3, Hnrnpk, Hnrnpl, Hnrnpll, Hnrnpm, Hnrnpu, Hnrnpul1, Homer1, Homez, Hook2, Hopx, Hormad1, Hoxa4, Hoxa7,
Hoxa9, Hoxb8, Hoxd8, Hp1bp3, Hpcal4, Hpf1, Hpgds, Hps1, Hps3, Hps5, Hrh3, Hrk, Hs2st1, Hs3st1, Hs3st6, Hs6st1, Hsbp1, Hscb, Hsd17b12, Hsd17b7, Hsdl2, Hsf1, Hsf2, Hsp90aa1, Hsp90ab1,
Hsp90b1, Hspa13, Hspa14, Hspa1a, Hspa1b, Hspa1l, Hspa4, Hspa4l, Hspa5, Hspa8, Hspa9, Hspb3, Hspb6, Hspb9, Hspbp1, Hspd1, Hspe1, Hspg2, Hsph1, Htatsf1, Htr1d, Htr3b, Htra1, Htra2, Huwe1,
Hyal2, Hycc2, Hydin, Hykk, Hyls1, Hyou1, Hypk, Iba57, Ibtk, Ica1, Icam2, Ice1, Ice2, Icmt, Icosl, Id2, Id3, Id4, Ide, Idh1, Idh3a, Idi1, Ido1, Ier2, Ier3ip1,
Ier5, Iffo1, Ifi47, Ifit1bl1, Ifit2, Ifit3, Ifit3b, Ifitm10, Ifitm2, Ifnar1, Ifnar2, Ifngr1, Ifnlr1, Ifnz, Ifrd1, Ifrd2, Ift122, Ift140, Ift20, Ift22, Ift27, Ift38, Ift46, Ift52, Ift56,
Ift57, Ift70a1, Ift70b, Ift74, Ift80, Ift88, Iftap, Igdcc3, Igf1, Igf1r, Igf2bp1, Igf2bp2, Igf2bp3, Igf2r, Igfbp2, Igfbp4, Igfn1, Ighg2b, Ighmbp2, Ighv1-37, Ighv1-50, Ighv1-84, Ighv2-2, Ighv8-4, Ighv8-5,
Igkc, Igkv10-94, Igkv15-103, Igkv19-93, Igkv3-10, Igkv4-86, Igkv4-90, Igkv6-32, Igkv8-34, Igkv9-123, Iglc4, Igll1, Igsf10, Igsf3, Iigp1, Ik, Ikbkb, Ikbke, Ikzf2, Ikzf5, Il11ra1, Il12a, Il16, Il18rap, Il1r1,
Il2rg, Il4i1, Il4ra, Il5, Il7, Il7r, Ildr2, Ilf2, Ilf3, Ilk, Ilkap, Immp1l, Immp2l, Immt, Imp3, Imp4, Impdh1, Impdh2, Impg2, Inafm2, Inava, Inca1, Incenp, Ing1, Ing2,
Ing3, Ing4, Ing5, Inha, Inhba, Inhca, Inip, Ino80, Ino80b, Ino80c, Ino80d, Ino80e, Inpp1, Inpp4b, Inpp5b, Inpp5d, Inpp5e, Inpp5f, Inpp5k, Inppl1, Insc, Insig1, Insig2, Insl5, Insm1,
Ints1, Ints10, Ints13, Ints14, Ints2, Ints3, Ints4, Ints5, Ints6, Ints6l, Ints7, Ints9, Invs, Ip6k1, Ip6k2, Ipcef1, Ipmk, Ipo11, Ipo13, Ipo8, Ipo9, Ipp, Ippk, Iqcb1, Iqcg,
Iqch, Iqgap2, Iqsec1, Irag2, Irak2, Irak3, Irak4, Ireb2, Irf2, Irf2bp1, Irf2bp2, Irf2bpl, Irf3, Irf5, Irf8, Irgq, Irs1, Irs2, Irs3, Isca1, Isca2, Iscu, Isg15, Islr2, Ism2,
Isoc2a, Isoc2b, Ist1, Isy1, Itch, Itfg2, Itga2b, Itga3, Itga5, Itga6, Itga9, Itgav, Itgb1, Itgb1bp1, Itgb3bp, Itgb5, Itln1, Itm2b, Itpa, Itpk1, Itpr2, Itpr3, Itprip, Itsn1, Ivns1abp,
Iws1, Izumo4, Jade1, Jag1, Jak1, Jak2, Jam2, Jam3, Jaml, Jarid2, Jazf1, Jkamp, Jmjd1c, Jmjd6, Jmy, Josd2, Jpt1, Jun, Junb, Jund, Kalrn, Kansl1, Kansl1l, Kansl2, Kansl3,
Kars1, Kash5, Kat14, Kat2a, Kat2b, Kat5, Kat6a, Kat6b, Kat7, Kat8, Katna1, Katnal1, Katnal2, Katnb1, Katnip, Kazald1, Kazn, Kbtbd12, Kbtbd2, Kbtbd3, Kbtbd4, Kbtbd6, Kbtbd7, Kbtbd8, Kcna7,
Kcnab2, Kcnab3, Kcnb1, Kcnb2, Kcnd3, Kcne3, Kcnh1, Kcnh2, Kcnh6, Kcnip3, Kcnj10, Kcnj11, Kcnj13, Kcnj16, Kcnma1, Kcnmb3, Kcnn3, Kcnv2, Kctd1, Kctd10, Kctd12, Kctd13, Kctd15, Kctd18, Kctd20,
Kctd3, Kctd5, Kctd6, Kctd7, Kctd8, Kctd9, Kdelr1, Kdelr2, Kdg4, Kdm1a, Kdm1b, Kdm2b, Kdm3a, Kdm3b, Kdm4a, Kdm4b, Kdm4c, Kdm4d, Kdm5a, Kdm5b, Kdm5c, Kdm6a, Kdm6b, Kdm7a, Kdm8,
Kdr, Kdsr, Keap1, Khdrbs1, Khdrbs3, Khk, Khnyn, Khsrp, Kiaa1522, Kif11, Kif13a, Kif14, Kif15, Kif17, Kif18a, Kif19b, Kif1b, Kif1c, Kif20a, Kif21a, Kif21b, Kif22, Kif24, Kif26a, Kif2a,
Kif2b, Kif2c, Kif3a, Kif3b, Kif3c, Kif5c, Kif6, Kif7, Kif9, Kifap3, Kifbp, Kifc1, Kifc2, Kifc3, Kin, Kirrel1, Kirrel2, Kit, Kiz, Klc2, Klc4, Klf10, Klf11, Klf13, Klf14,
Klf15, Klf2, Klf3, Klf4, Klf7, Klf9, Klhdc10, Klhdc2, Klhdc3, Klhdc4, Klhdc8b, Klhdc9, Klhl11, Klhl12, Klhl14, Klhl15, Klhl17, Klhl18, Klhl20, Klhl24, Klhl25, Klhl26, Klhl29, Klhl33, Klhl5,
Klhl6, Klhl7, Klhl9, Klk1b16, Klra17, Klra5, Klra7, Klra9, Klrb1c, Kmt2a, Kmt2b, Kmt2d, Kmt2e, Kmt5a, Kmt5b, Kmt5c, Knl1, Knstrn, Kntc1, Kpna1, Kpna2, Kpna3, Kpna4, Kpna6, Kpnb1,
Kptn, Krabd3, Kras, Krcc1, Kremen1, Krit1, Krr1, Krt42, Krt6b, Krt73, Krt86, Krtcap2, Ksr1, Ksr2, Kxd1, Kyat1, Kyat3, L2hgdh, L3hypdh, L3mbtl2, L3mbtl3, Lactbl1, Lamc1, Lamtor2, Lamtor3,
Lamtor5, Lancl1, Lancl2, Laptm4b, Laptm5, Large1, Large2, Larp1, Larp1b, Larp4, Larp7, Lars1, Lars2, Las1l, Lasp1, Lat, Lats1, Lats2, Lax1, Lbh, Lbhd1, Lbx1, Lce1f, Lck, Lclat1,
Lcor, Lcorl, Lcp1, Lcp2, Ldaf1, Ldb1, Ldlr, Ldlrad3, Lemd1, Lemd2, Lemd3, Leng8, Leo1, Lepr, Leprot, Leprotl1, Letm1, Lfng, Lgals3bp, Lgi1, Lgi4, Lgr4, Lhfpl2, Lhx2, Lias,
Lif, Lifr, Lig1, Lig3, Lig4, Limch1, Limk1, Limk2, Lims1, Lin37, Lin54, Lin7c, Lingo1, Lingo2, Lins1, Lipe, Lipt1, Litaf, Lix1, Lix1l, Lman1, Lman2, Lman2l, Lmbr1l, Lmbrd1,
Lmbrd2, Lmcd1, Lmf1, Lmf2, Lmna, Lmnb1, Lmnb2, Lmo1, Lmo2, Lmo3, Lmo4, Lmo7, Lmtk3, Lnpk, Lnx1, Lnx2, Lonrf1, Loxl4, Lpar1, Lpar2, Lpcat3, Lpgat1, Lpin1, Lpin2, Lpin3,
Lpl, Lpp, Lrba, Lrch4, Lrfn2, Lrfn4, Lrif1, Lrig1, Lrig2, Lrit2, Lrp10, Lrp11, Lrp12, Lrp1b, Lrp6, Lrp8, Lrpap1, Lrr1, Lrrc1, Lrrc10b, Lrrc14, Lrrc15, Lrrc18, Lrrc20, Lrrc23,
Lrrc24, Lrrc27, Lrrc28, Lrrc32, Lrrc4, Lrrc41, Lrrc42, Lrrc46, Lrrc47, Lrrc49, Lrrc4b, Lrrc4c, Lrrc51, Lrrc56, Lrrc57, Lrrc58, Lrrc61, Lrrc63, Lrrc73, Lrrc75a, Lrrc8a, Lrrc8b, Lrrc8c, Lrrc8d, Lrrc9,
Lrrfip1, Lrrk1, Lrrk2, Lrrn3, Lrrn4cl, Lrrtm3, Lrsam1, Lrwd1, Lsamp, Lsg1, Lsm10, Lsm12, Lsm14a, Lsm14b, Lsm2, Lsm3, Lsm4, Lsm5, Lsm6, Lsm7, Lsm8, Lsmem1, Lsr, Lss, Lta4h,
Ltbp1, LTO1, Luc7l, Luc7l2, Luc7l3, Lurap1l, Luzp1, Ly6e, Ly6g6c, Ly9, Lyl1, Lyn, Lypd1, Lypla1, Lyrm1, Lyrm4, Lyrm7, Lyrm9, Lyset, Lysmd1, Lzic, Lztfl1, Lzts1, Lzts2, Lzts3,
M6pr, Mab21l1, Mab21l2, Mab21l3, Macf1, Macrod2, Mad1l1, Mad2l1, Mad2l2, Maea, Maf, Maf1, Mafa, Mafb, Maff, Mageb3, Magi1, Magi2, Magi3, Magoh, Magt1, Maip1, Majin, Mak16, Malsu1,
Mamdc4, Maml1, Maml3, Mamld1, Mamstr, Man1a, Man1a2, Man1b1, Man2a1, Man2b1, Man2b2, Man2c1, Manba, Manbal, Manea, Manf, Map10, Map1a, Map1b, Map1lc3a, Map1lc3b, Map2, Map2k2, Map2k4, Map2k7,
Map3k1, Map3k10, Map3k12, Map3k14, Map3k2, Map3k20, Map3k3, Map3k5, Map3k7, Map3k9, Map4, Map4k1, Map4k2, Map4k4, Map4k5, Map6, Map7d1, Map9, Mapk14, Mapk1ip1l, Mapk6, Mapk7, Mapk8ip1, Mapk9, Mapkap1,
Mapkapk5, Mapkbp1, Mapre2, Mapre3, Mapt, Marchf1, Marchf3, Marchf6, Marchf9, Marcks, Marcksl1, Marf1, Mark1, Mark2, Mars1, Mars2, Maskbp3, Mast3, Mast4, Mastl, Mat2a, Mat2b, Mau2, Mb21d2, Mbd2,
Mbd3, Mbd4, Mbd5, Mbip, Mblac1, Mblac2, Mbnl1, Mbnl3, Mboat1, Mboat2, Mboat7, Mbp, Mbtd1, Mbtps1, Mc5r, Mcam, Mcat, Mccc1, Mcee, Mcf2, Mcf2l, Mcfd2, Mcl1, Mcm10, Mcm2,
Mcm3ap, Mcm4, Mcm6, Mcmbp, Mcmdc2, Mcoln1, Mcoln3, Mcph1, Mcpt8, Mcrs1, Mcts1, Mcub, Mdc1, Mdfic, Mdga1, Mdh1b, Mdm2, Mdm4, Mdn1, Mdp1, Me2, Mea1, Meaf6, Meak7, Med1,
Med11, Med12l, Med13, Med14, Med16, Med17, Med18, Med19, Med20, Med21, Med22, Med24, Med25, Med26, Med29, Med31, Med4, Med6, Med8, Med9, Mef2a, Mef2c, Mef2d, Megf8, Megf9,
Meig1, Meis1, Meis2, Memo1, Men1, Mep1a, Mepce, Mesd, Met, Metap1, Metrnl, Mettl1, Mettl15, Mettl16, Mettl17, Mettl2, Mettl21a, Mettl22, Mettl23, Mettl25, Mettl25b, Mettl26, Mettl28, Mettl3, Mettl4,
Mettl5, Mettl6, Mettl8, Mettl9, Mex3a, Mex3c, Mfap1a, Mfap1b, Mfap3l, Mff, Mfn1, Mfn2, Mfng, Mfsd1, Mfsd11, Mfsd12, Mfsd2a, Mfsd6, Mfsd8, Mga, Mgat1, Mgat2, Mgat4a, Mgat4b, Mgat4c,
Mgat4e, Mgat5, Mgll, Mgme1, Mgmt, Mgrn1, Mgst2, Mgst3, Mia2, Mia3, Mib2, Mical1, Mical2, Micos13, Micu2, Mid1, Mid1ip1, Mid2, Mideas, Midn, Mief1, Mief2, Mier1, Mier3, Mif,
Mif4gd, Miip, Milr1, Mims2, Minar2, Mindy1, Mindy2, Mindy3, Minpp1, Mipep, Mipol1, Mis12, Mis18a, Mitd1, Mitf, Mix23, Mkks, Mkln1, Mknk1, Mknk2, Mkrn1, Mkrn3, Mks1, Mkx, Mlec,
Mlf2, Mlh1, Mlh3, Mlip, Mlkl, Mllt1, Mllt10, Mllt3, Mllt6, Mlst8, Mlxip, Mlxipl, Mmab, Mmachc, Mmadhc, Mme, Mmgt1, Mmgt2, Mmp11, Mmp14, Mmp17, Mmrn1, Mms22l, Mmut, Mn1,
Mnat1, Mnd1, Mndal, Mns1, Mnt, Moap1, Mob1a, Mob2, Mob3a, Mocs1, Mocs3, Mogat1, Mon1b, Mon2, Morc2a, Morc3, Morc4, Morf4l1, Morf4l2, Morn1, Morn2, Morn4, Mospd2, Mospd3, Mpc1,
Mpc2, Mpdu1, Mphosph10, Mphosph6, Mphosph8, Mphosph9, Mplkip, Mpnd, Mpp3, Mpp4, Mpp7, Mppe1, Mprip, Mpst, Mpv17l, Mpz, Mpzl1, Mras, Mrc2, Mre11a, Mreg, Mrfap1, Mrgbp, Mrgpra1, Mri1,
Mrln, Mrm2, Mroh1, Mroh2a, Mroh8, Mrpl1, Mrpl10, Mrpl11, Mrpl12, Mrpl13, Mrpl14, Mrpl15, Mrpl16, Mrpl19, Mrpl2, Mrpl20, Mrpl21, Mrpl22, Mrpl23, Mrpl24, Mrpl27, Mrpl3, Mrpl30, Mrpl32, Mrpl34,
Mrpl35, Mrpl36, Mrpl37, Mrpl39, Mrpl4, Mrpl40, Mrpl42, Mrpl44, Mrpl46, Mrpl48, Mrpl50, Mrpl52, Mrpl55, Mrpl57, Mrps10, Mrps11, Mrps12, Mrps14, Mrps15, Mrps17, Mrps18a, Mrps18b, Mrps18c, Mrps2, Mrps23,
Mrps25, Mrps26, Mrps27, Mrps31, Mrps33, Mrps35, Mrps5, Mrps7, Mrps9, Mrrf, Mrtfa, Ms4a1, Ms4a4d, Msantd2, Msgn1, Msh2, Msh3, Msh5, Msh6, Msi1, Msi2, Msl1, Msl2, Msmo1, Msra,
Msrb1, Msrb3, Mss51, Msx1, Msx2, Mt-Cyb, Mt1, Mta2, Mta3, Mtap, Mtarc2, Mtbp, Mtch1, Mtcl1, Mtco1, Mtdh, Mterf1a, Mterf2, Mterf3, Mtf1, Mtf2, Mtfmt, Mtfp1, Mtfr1, Mtfr1l,
Mtfr2, Mtg1, Mtg2, Mthfd2l, Mthfsd, Mthfsl, Mtif3, Mtmr10, Mtmr11, Mtmr12, Mtmr14, Mtmr2, Mtmr3, Mtmr4, Mtmr6, Mtmr9, Mtnd1, Mtnd2, Mtnd5, Mtor, Mtpap, Mtrex, Mtss1, Mtss2, Mttp,
Mturn, Mtus1, Mtx1, Muc1, Mul1, Mup10, Mus81, Mutyh, Mvb12a, Mvb12b, Mvd, Mvk, Mxd3, Mxd4, Mxi1, Myadm, Myb, Mybbp1a, Myc, Mycbp, Mycbp2, Mycl, Mycn, Myd88, Myh10,
Myh14, Myh3, Myl1, Myl12a, Myl12b, Myl4, Myl6, Mylip, Mylk3, Mynn, Myo10, Myo18a, Myo1e, Myo5a, Myo6, Myo9a, Myo9b, Myom1, Myorg, Mypop, Myrip, Myt1, Myt1l, Mzf1, Mzt1,
Mzt2, N4bp2, N4bp2l2, Naa10, Naa12, Naa15, Naa16, Naa20, Naa25, Naa30, Naa35, Naa38, Naa50, Naaa, Nabp2, Naca, Nacc1, Nadk, Nadk2, Naf1, Nagk, Naglu, Nampt, Nanp, Nans,
Nap1l1, Nap1l4, Napa, Napepld, Napg, Napsa, Narf, Nars2, Nasp, Nat10, Nat8f1, Nat9, Nav2, Nav3, Naxd, Naxe, Nbea, Nbeal1, Nbeal2, Nbr1, Ncald, Ncam1, Ncam2, Ncapg, Ncapg2,
Ncaph, Ncaph2, Ncbp2, Ncbp2as2, Ncbp3, Ncdn, Nck1, Nck2, Nckap5, Nckap5l, Ncln, Ncoa1, Ncoa2, Ncoa4, Ncoa5, Ncoa7, Ncor2, Ncstn, Ndc80, Nde1, Ndel1, Ndfip2, Ndnf, Ndor1, Ndrg2,
Ndrg3, Ndrg4, Ndufa10, Ndufa11, Ndufa12, Ndufa13, Ndufa2, Ndufa5, Ndufa6, Ndufa7, Ndufa9, Ndufab1, Ndufaf3, Ndufaf4, Ndufaf5, Ndufaf6, Ndufb4, Ndufb5, Ndufb6, Ndufb7, Ndufb9, Ndufc1, Ndufc2, Ndufs1, Ndufs2,
Ndufs3, Ndufs5, Ndufs6, Ndufs7, Ndufs8, Ndufv2, Ndufv3, Neb, Necap2, Nectin1, Nectin2, Nectin3, Nedd4, Nedd4l, Nedd8, Nedd9, Negr1, Neil1, Neil2, Nek11, Nek2, Nek4, Nek6, Nek7, Nek8,
Nek9, Nelfa, Nelfcd, Nell1, Nemf, Nemp1, Nes, Net1, Neu1, Neu2, Neu3, Neurl1a, Neurl2, Neurl3, Neurl4, Neurog1, Nf1, Nfat5, Nfatc2ip, Nfatc3, Nfatc4, Nfe2l1, Nfia, Nfic, Nfix,
Nfkb1, Nfkb2, Nfkbib, Nfkbil1, Nfkbiz, Nfs1, Nfx1, Nfxl1, Nfya, Nfyb, Nfyc, Ngdn, Ngef, Ngrn, Nhej1, Nherf1, Nhlrc3, Nhp2, Nhsl1, Niban1, Niban2, Nicn1, Nif3l1, Nifk, Nin,
Ninj1, Ninl, Nip7, Nipal1, Nipal3, Nipbl, Nipsnap2, Nipsnap3b, Nisch, Nit1, Nkap, Nkapl, Nkg7, Nkiras1, Nkiras2, Nkx1-1, Nkx2-2, Nkx3-2, Nkx6-1, Nle1, Nlgn1, Nlgn2, Nlk, Nln, Nlrp10,
Nlrp3, Nmbr, Nme1, Nme4, Nme5, Nme6, Nme7, Nmnat1, Nmnat3, Nmral1, Nmrk1, Nmt1, Nmt2, Nnat, Nnt, Noazfp, Noc2l, Noc3l, Noc4l, Nod2, Nol10, Nol11, Nol12, Nol4, Nol4l,
Nol6, Nol7, Nol8, Nol9, Nomo1, Nono, Nop14, Nop16, Nop2, Nop53, Nop56, Nop58, Nosip, Nox1, Npas2, Npat, Npc1, Npc2, Npff, Npffr2, Nphp3, Nphp4, Nphs1, Npr1, Npr2,
Nprl2, Nprl3, Npsr1, Nptn, Nptx1, Npvf, Nr1d1, Nr1d2, Nr1h3, Nr2c1, Nr2c2, Nr2c2ap, Nr2e1, Nr2f1, Nr2f2, Nr2f6, Nr4a2, Nr4a3, Nr6a1, Nras, Nrbf2, Nrbp1, Nrcam, Nrdc, Nrep,
Nrf1, Nrg1, Nrg4, Nrip1, Nrm, Nrp2, Nrros, Nrxn1, Nrxn2, Nrxn3, Nsa2, Nsd2, Nsd3, Nsfl1c, Nsg1, Nsl1, Nsmaf, Nsmce1, Nsmce3, Nsmce4a, Nsrp1, Nsun2, Nsun4, Nsun5, Nsun6,
Nt5c3, Nt5dc2, Ntan1, Nthl1, Ntng2, Nuak2, Nub1, Nubpl, Nucb1, Nucb2, Nucks1, Nucleolin, Nudcd1, Nudcd2, Nudcd3, Nudt1, Nudt12, Nudt13, Nudt16l1, Nudt17, Nudt18, Nudt19, Nudt2, Nudt4, Nudt5,
Nudt6, Nudt8, Nudt9, Nuf2, Nufip2, Numa1, Numb, Nup107, Nup133, Nup153, Nup155, Nup160, Nup188, Nup205, Nup210, Nup214, Nup35, Nup37, Nup43, Nup50, Nup54, Nup58, Nup85, Nup93, Nus1,
Nusap1, Nutf2, Nvl, Nxph1, Nxph2, Nxt1, Nyap2, Oard1, Oas1b, Oas1c, Oasl2, Oaz1, Oaz2, Obi1, Obsl1, Ocel1, Ociad1, Odad1, Odad3, Odad4, Odc1, Odf2, Odf2l, Odr4, Oga,
Ogdh, Ogfod2, Ogfrl1, Ogg1, Ogt, Oip5, Ola1, Olfm1, Olfm3, Olfml3, Olig2, Omp, Opa1, Opa3, Oprd1, Optn, Or10ag54, Or10ag56, Or10g1, Or10j7, Or11h7, Or11j4, Or12e9, Or13c25, Or1e1,
Or1e1f, Or1i2, Or1j15, Or1j20, Or1o1, Or1o11, Or1o3, Or2d2, Or2d4, Or2p2, Or2y15, Or4c109, Or4c115, Or4c12, Or4c126, Or4c12b, Or4f47, Or4f4b, Or4f54, Or4f60, Or4k40, Or4k41, Or4k51, Or4l15, Or4p7,
Or4s2, Or4s2b, Or51aa5, Or52ae7, Or52ae9, Or52e15, Or52e7, Or52m1, Or56a3, Or5b12b, Or5d3, Or5h18, Or5m8, Or5p1, Or5p5, Or5p50, Or5w1b, Or6aa1, Or6n1, Or7a39, Or8a1, Or8b38, Or8g17, Or8g2b, Or8h8,
Or8k23, Or8u3, Or9s18, Orai1, Orc1, Orc3, Orc4, Orc5, Orc6, Ormdl1, Ormdl2, Os9, Osbp, Osbp2, Osbpl11, Osbpl1a, Osbpl2, Osbpl3, Osbpl6, Osbpl8, Osbpl9, Oser1, Osgepl1, Osgin2, Osr2,
Ost4, Ostc, Ostf1, Ostm1, Otop3, Otub1, Otub2, Otud1, Otud4, Otud6b, Otud7b, Otulinl, Otx1, Ovol2, Oxa1l, Oxnad1, Oxr1, P2rx3, P2rx4, P2ry14, P2ry6, P4ha1, P4ha2, P4hb, Pa2g4,
Pabir1, Pabir2, Pabpc1, Pabpc4, Pabpn1, Pacc1, Pacrg, Pacrgl, Pacs1, Pacsin2, Pacsin3, Paf1, Pafah1b1, Pafah1b2, Pafah2, Pagr1a, Pagr1b, Pah, Paics, Paip2, Paip2b, Pak1, Pak1ip1, Pak4, Pak5,
Palb2, Palld, Palmd, Pals2, Pam16, Pan2, Pan3, Pank1, Pank2, Pank3, Pank4, Panx1, Panx2, Papss1, Paqr7, Paqr8, Pard3, Pard3b, Pard6a, Parg, Park7, Parl, Parp2, Parp3, Parp4,
Parp6, Parpbp, Pars2, Parva, Parvb, Pask, Pate2, Patj, Patz1, Pax2, Pax5, Pax6, Paxbp1, Paxip1, Paxx, Pbdc1, Pbk, Pbld1, Pbld2, Pbsn, Pbx1, Pbx2, Pbx3, Pbx4, Pcare,
Pcbd1, Pcbd2, Pcbp1, Pcbp2, Pcbp3, Pcca, Pccb, Pcdh10, Pcdh12, Pcdh15, Pcdh7, Pcdh8, Pcdh9, Pcdhb1, Pcdhga5, Pcdhgc3, Pcgf1, Pcgf5, Pcgf6, Pcid2, Pclaf, Pclo, Pcm1, Pcmt1, Pcmtd1,
Pcmtd2, Pcna, Pcnp, Pcnt, Pcnx4, Pcolce2, Pcp4l1, Pcsk2, Pcsk4, Pcsk5, Pcsk6, Pcyox1l, Pdap1, Pdcd10, Pdcd2, Pdcd2l, Pdcd5, Pdcd6, Pdcd7, Pdcl, Pdcl3, Pde1a, Pde1c, Pde4a, Pde4b,
Pde4d, Pde5a, Pde6d, Pde6h, Pde7a, Pde7b, Pde8a, Pde9a, Pdf, Pdgfa, Pdgfc, Pdha1, Pdhx, Pdia4, Pdia5, Pdia6, Pdik1l, Pdk1, Pdlim1, Pdlim4, Pdlim5, Pdlim7, Pdp1, Pdpk1, Pdrg1,
Pds5a, Pds5b, Pdss1, Pdss2, Pdxdc1, Pdxp, Pdzd2, Pdzrn3, Pdzrn4, Peak1, Pebp1, Pecam1, Pecr, Pef1, Peli1, Pelo, Pemt, Pepd, Pepf, Per1, Per2, Pes1, Pet100, Pet117, Pex1,
Pex10, Pex11b, Pex11g, Pex12, Pex13, Pex14, Pex16, Pex26, Pex3, Pex5, Pex5l, Pex7, Pf4, Pfas, Pfdn1, Pfdn4, Pfdn5, Pfdn6, Pfkfb2, Pfkfb3, Pfkfb4, Pfkp, Pfn1, Pfn2, Pfn4,
Pgam1, Pgam5, Pgap1, Pgap2, Pgap3, Pgd, Pgk1, Pgls, Pgm2, Pgm2l1, Pgp, Pgpep1, Pgrmc2, Pgs1, Phactr1, Phactr3, Phactr4, Phax, Phb1, Phb2, Phc2, Phc3, Phf1, Phf10, Phf12,
Phf13, Phf14, Phf19, Phf2, Phf20, Phf21a, Phf21b, Phf3, Phf5a, Phf7, Phip, Phka2, Phkb, Phkg2, Phlda3, Phldb2, Phlpp1, Phlpp2, Phospho2, Phpt1, Phrf1, Phtf1, Phtf2, Phyhipl, Pi4k2a,
Pi4ka, Pi4kb, Pianp, Pias1, Pias2, Pias3, Picalm, Pick1, Pidd1, Pierce2, Piezo1, Pigb, Pigc, Pigf, Pigg, Pigh, Pigk, Pigl, Pigm, Pigo, Pigp, Pigu, Pigv, Pigx, Pigz,
Pih1d1, Pih1d2, Pik3ap1, Pik3c2a, Pik3c2b, Pik3ca, Pik3cb, Pik3cd, Pik3cg, Pik3ip1, Pik3r1, Pik3r2, Pik3r3, Pikfyve, Pim3, Pimreg, Pin1, Pin4, Pinlyp, Pip4k2a, Pip4k2b, Pip4p1, Pip4p2, Pip5k1a, Pip5k1b,
Pip5k1c, Pipox, Pitpna, Pitpnb, Pitpnm1, Pitpnm3, Pitx2, Pja2, Pjvk, Pkd1, Pkdcc, Pkhd1, Pkig, Pkm, Pkmyt1, Pkn1, Pkn2, Pkn3, Pknox1, Pkp4, Pla2g15, Pla2g2c, Pla2g2d, Pla2g2e, Pla2g5,
Pla2g6, Pla2g7, Plaa, Plaat3, Plag1, Plagl1, Plagl2, Plat, Plaur, Plcb1, Plcb3, Plcb4, Plcd1, Plce1, Plcg1, Plch1, Plch2, Pld1, Pld2, Pld4, Pld5, Plec, Plek, Plekha1, Plekha2,
Plekha3, Plekha5, Plekha6, Plekha7, Plekha8, Plekhb1, Plekhb2, Plekhf1, Plekhf2, Plekhg1, Plekhg2, Plekhg3, Plekhg5, Plekhh3, Plekhj1, Plekhm1, Plekhm2, Plekhm3, Plekho1, Plin3, Plk2, Plk3, Plk4, Plod3, Plp2,
Plpp5, Plppr1, Plppr2, Plppr3, Plppr4, Plppr5, Plrg1, Pls1, Plscr1, Plscr3, Plxna2, Plxna3, Plxnb1, Plxnc1, Plxnd1, Pmaip1, Pmch, Pmepa1, Pmf1, Pmis2, Pml, Pmm2, Pmpcb, Pms1, Pms2,
Pnisr, Pnkd, Pnkp, Pnn, Pno1, Pnpla3, Pnpla8, Pnpo, Pnpt1, Pnrc1, Pnrc2, Poc1a, Poc1b, Poc5, Podn, Pofut1, Pofut4, Pogk, Poglut1, Pogz, Pold1, Pold3, Pold4, Poldip3, Pole,
Pole3, Polg, Polh, Poli, Polk, Polm, Poln, Polq, Polr1a, Polr1b, Polr1d, Polr1f, Polr1g, Polr1h, Polr1has, Polr2a, Polr2b, Polr2c, Polr2e, Polr2f, Polr2g, Polr2i, Polr2j, Polr2k, Polr2l,
Polr2m, Polr3a, Polr3e, Polr3g, Polr3gl, Polr3h, Polr3k, Pomgnt1, Pomt1, Pop1, Pop4, Pop5, Pop7, Por, Postn, Pot1a, Pou2af1, Pou2f1, Pou3f2, Pou5f1, Pou6f1, Ppa1, Ppan, Ppard, Ppargc1a,
Ppat, Ppcdc, Ppcs, Ppdpf, Ppef2, Ppfibp1, Pphln1, Ppia, Ppif, Ppig, Ppil2, Ppil3, Ppil4, Ppil6, Ppip5k1, Ppip5k2, Ppm1a, Ppm1b, Ppm1d, Ppm1e, Ppm1f, Ppm1g, Ppm1h, Ppm1k, Ppm1l,
Ppm1m, Ppme1, Ppox, Ppp1cb, Ppp1cc, Ppp1r10, Ppp1r11, Ppp1r12a, Ppp1r12b, Ppp1r12c, Ppp1r13b, Ppp1r13l, Ppp1r14a, Ppp1r15b, Ppp1r16a, Ppp1r16b, Ppp1r17, Ppp1r18, Ppp1r1b, Ppp1r26, Ppp1r37, Ppp1r3c, Ppp1r7, Ppp1r8, Ppp1r9a,
Ppp1r9b, Ppp2ca, Ppp2cb, Ppp2r1a, Ppp2r2b, Ppp2r2d, Ppp2r3a, Ppp2r3c, Ppp2r3d, Ppp2r5a, Ppp2r5b, Ppp2r5c, Ppp2r5d, Ppp2r5e, Ppp3ca, Ppp3cb, Ppp4c, Ppp4r1, Ppp4r3a, Ppp4r3b, Ppp4r3c2, Ppp4r4, Ppp5c, Ppp6r1, Ppp6r3,
Pprc1, Ppt1, Ppwd1, Pqbp1, Pradc1, Pramel12, Pramel27, Pramel6, Prc1, Prcc, Prcd, Prcp, Prdm1, Prdm10, Prdm11, Prdm15, Prdm4, Prdm6, Prdm8, Prdm9, Prdx2, Prdx5, Prdx6, Preb, Prelid1,
Prelid3a, Prep, Prepl, Prex1, Prg3, Prickle2, Prim1, Prima1, Primpol, Prkaa2, Prkab2, Prkacb, Prkag2, Prkar1a, Prkar1b, Prkar2b, Prkcd, Prkce, Prkch, Prkci, Prkcsh, Prkd2, Prkd3, Prkdc, Prkg1,
Prkn, Prkra, Prkrip1, Prl7a1, Prmt2, Prmt3, Prmt5, Prmt7, Prn, Prnp, Prodh, Prorp, Prorsd1, Proser1, Proser3, Prox1, Prpf18, Prpf19, Prpf31, Prpf38a, Prpf38b, Prpf39, Prpf4, Prpf40a, Prpf40b,
Prpf6, Prpf8, Prps1, Prpsap1, Prpsap2, Prr11, Prr12, Prr13, Prr14, Prr5l, Prr7, Prrc2a, Prrc2c, Prrg2, Prrg4, Prrt1b, Prss12, Prss23, Prss30, Prss56, Prss8, Prtg, Prx, Prxl2a, Prxl2b,
Psap, Psat1, Psd3, Psd4, Psen1, Psen2, Psenen, Psg25, Psip1, Pskh1, Psma1, Psma2, Psma6, Psma7, Psmb1, Psmb2, Psmb3, Psmb4, Psmb5, Psmb6, Psmc1, Psmc2, Psmc3, Psmc3ip, Psmc4,
Psmc5, Psmc6, Psmd1, Psmd11, Psmd12, Psmd13, Psmd14, Psmd3, Psmd4, Psmd5, Psmd6, Psmd7, Psmd8, Psmd9, Psme2, Psme3, Psme3ip1, Psme4, Psmf1, Psmg1, Psmg2, Psmg3, Psmg4, Pspc1, Pstk,
Pstpip2, Ptar1, Ptbp1, Ptbp2, Ptcd1, Ptcd2, Ptcd3, Ptch1, Ptdss1, Ptdss2, Pten, Pter, Ptger4, Ptges2, Ptges3, Ptges3l, Ptgr2, Ptgr3, Ptgs1, Ptgs2, Pth1r, Pth2, Pth2r, Ptk2, Ptk2b,
Ptma, Ptov1, Ptp4a1, Ptp4a2, Ptp4a3, Ptpa, Ptpdc1, Ptpn11, Ptpn12, Ptpn13, Ptpn14, Ptpn18, Ptpn21, Ptpn22, Ptpn23, Ptpn7, Ptpra, Ptprc, Ptprg, Ptprr, Ptprs, Ptprz1, Ptrh2, Ptrhd1, Pts
